TLDC1
Homo sapiens, miEAA, NPInter mature

microRNAs (7):
- hsa-miR-193b-3p
- hsa-miR-216a-3p
- hsa-miR-331-3p
- hsa-miR-3681-3p
- hsa-miR-370-3p
- hsa-miR-532-3p
- hsa-miR-6893-3p
